# muscle cell of dorsal longitudinal indirect flight muscle 45b

Organism: Drosophila melanogaster
Source: FlyBase phenotype annotations (phenotypic class, or the anatomical structure affected)

Any muscle cell (FBbt:00005074) that is part of some dorsal longitudinal indirect flight muscle 45b (FBbt:00058885).

Genes whose perturbation gives this phenotype (3):
- Mhc (Myosin heavy chain): Mhc<13>; Mhc<13> PMID:8056306; Mhc<19> PMID:8056306
- wupA (wings up A): wupA<hdp-2> PMID:10085296; wupA<hdp-3> PMID:8052239; wupA<hdp-2> PMID:1899228
- flw (flapwing): flw<2> PMID:410901

Identifier: FBbt:00003364
Synonyms: DLM 45b cell; DLM5 cell; muscle cell of dorsal medial muscle 45b
Parent terms: is a dorsal longitudinal indirect flight muscle cell; part of dorsal longitudinal indirect flight muscle 45b
